Organism: Homo sapiens
Source: GTRD 20.06 (part 3 of 4)
Method: at least one ChIP-seq meta-cluster of the factor in the promoter, -1000 to +100 bp from the transcription start site

Bound genes, continued:
POLR1A, SLU7, ZNF521, B3GLCT, FAM86DP, SCAMP5, ENSG00000257433, PDPR2P, ISG20, SDHB, JMJD8, FBXO32, SNHG8, NR1D2, DNAJB1, GSAP, CADM1, GTF2F2, FSTL3, WDR89, RANBP3-DT, TPM1, TNFAIP3, CNKSR3, RAB4B,
MT1M, AC243829.1, PSENEN, HCG15, NAT8, DOK1, CNNM2, MORN5, PRRC1, GTF2H2C, FKBP4, RETREG2, GOLM2, RGS2, PIP5K1B, KIAA0513, AL356652.1, ACSF2, RORA-AS1, NOP2, ENSG00000282827, EIF2B4, STARD4, IER3, NLGN2,
FBXO34-AS1, CBX3P2, MKRN2, CLUH, ANKRD36B, SMAD4, ENSG00000204860, COA4, MST1R, HAUS5, LINC02901, ANKRD34A, NT5DC3, ANKRD39, SACK1B, MC1R, RTEL1-TNFRSF6B, ATP6V1B2, KLHL26, SNHG33, BOLA3, PCK2, ATRN, PDZD9, ENSG00000276784,
ZNF148, UTP4, SPTB, TNFAIP2, RPL4P6, RBM4B, AC012306.2, TMEM147-AS1, SMLR1, CFAP210, TRIB1, SLC15A4, JSRP1, ATPAF2, MEF2A, GADD45GIP1, AP001412.1, SPATS2, MGST1, SNORD84, Z99572.1, SESN2, BCL2L11, HDAC4, RANBP1,
CNOT2, CARMIL2, STX2, KLHL20, BICD2, ZNF70, CERS2, PRDM2, RBM22, RNU6-9, POC5, CLDN12, KLF7, MTHFD1, MIR378D2HG, WDR31, FAM86C2P, FAM111A, ENSG00000259347, NDUFB9, AC026458.2, ZEB2, BCAS1, TBC1D30, SNORD15A,
RASGRP2, SNORD59A, STARD3, WDR59, UXS1, CHIC2, ZNF512B, SQLE, TNIP2, ORMDL3, KIFBP, RPS6KB2, LRRC1, NEDD9, UBE2V1, SVOP, RNASEH2C, ENSG00000230952, ATP6V0D1-DT, LEF1, PEX19, LTN1, BTNL12P, CALM2, TRMU,
EBLN3P, EDEM1, IGFL4, FBXO36, CTU1, INO80B-WBP1, COMMD1, ENSG00000233547, BAZ1B, ENSG00000229167, FTSJ3, ACAA1, TWNK, POLR2C, GCHFR, PAK2, ZNF2, ISL2, PLD3, HSPA6, MLH3, NFX1, HAUS6, KCTD18, ENSG00000248092,
SF3A1, ID1, ZFAND2A-DT, SCTR-AS1, DUSP3, CFAP65-AS1, CYBA, MTR, AFG2A, KLF16, ESF1, ST3GAL2, NOP53, PGM1, STX16-NPEPL1, RNASEH2A, LINC03011, ZNF426, CCDC110, PPAN, PDP1, SCAF1, UQCRH, ZNF334, C19orf47,
ATP11C, MAPT, MTF2, THBS4, NLK, RNU6-2, TM9SF1, TSNAX, ADGRF3, ARHGEF1, KPNA5, ENSG00000272523, TRIP12, SERINC5, CHAF1A, MAGEF1, TMEM63A, FAXC, UFC1, AC106037.3, ENSG00000263884, CD58, CYTH1, ENSG00000223475, PRR14L,
EIF5A2, DOT1L, ENSG00000230641, GNPTG, ENSG00000183308, POP5, METTL2B, MAX, RBKS, ENSG00000274915, NAA50, SKA3, KIF2A, FAM13B, LIN7C, DSC2, WDR1, GLT8D1, IRAG1-AS1, CD44, SLC35D4, MAK, ENSG00000255182, ENSG00000141979, ENPP1,
CYP3A43, CHKA, SMAP1, DCAF4, PLK2, RABL2B, EFEMP2, RAB4A-AS1, MTERF3, ENSG00000275468, SNRNP27, GPBP1L1, SIPA1L3, AL158152.2, RNF217, ENSG00000226314, AC137834.2, LRRC37A5P, STK4, GCAT, C17orf75, BICRAL, SPINT1-AS1, IL17RD, ENSG00000272192,
ENSG00000224086, CNOT6L, ETS2, SYNJ2BP, LCK, S100A14, EP400P1, GH1, JRK, FAM8A1, ENSG00000258186, MAPK8IP3, VOPP1, POLG-DT, CAD, DENND3, TSC22D1-AS1, SLC37A4, ZNF34, ADD1, ITGAE, TBX10, LGR6, STOX2, PIK3R1,
SPTY2D1, SUN3, KIAA0319, BISPR, QTGAL, TP53, YBX1, MPHOSPH10, AZIN1, SANBR, HPS4, ARHGAP27, AP001160.2, ITIH5, AC099811.5, P2RY2, FAM133B, BEND7, PPIL2, KIFAP3, SCFD2, RTF2, ENSG00000119812, TM2D2, PAQR3,
PSAP, ZNF529, SYS1-DBNDD2, LAMA3, GUCD1, RNA5SP283, ACOT8, PGBD5, DRC7, SNX6, COL4A2-AS1, ENSG00000277602, KMT2E, ACOT7, TEDC2, CENPX, DDN, RNF157, FAF2, NDOR1, RASGRF1, MRTO4, IFT56, MIIP, RN7SL521P,
ZFAND5, AC087280.2, EHBP1, RETSAT, GNG4, GPCPD1, CELSR1, AC103952.1, SNHG26, ENSG00000241146, ENSG00000266969, ORC3, MAP3K5, FZD6, VIPAS39, NOXO1, TMEM150A, SGSM3, VPS45, COMMD10, AC007029.1, NIT1, CAB39, IFI6, C9orf85,
ZFAND3, AP4M1, ENSG00000230216, IL17RE, SBNO1, ZBTB38, MBNL1, ZNF813, TMEM63B, STMP1, IPO9, CC2D1A, ANXA4, GSK3B, PNPT1, PRC1, AL596094.1, TOMM20, ENSG00000275312, ZNF761, GARRE1, KCNQ1OT1, RPL39L, DMD, PRDX6,
GEN1, CCDC15, DEPDC4, ATG16L2, ENSG00000271040, ZNF283, ENSG00000237494, PSD3, ENSG00000283411, EFCAB13, DANCR, CYB5B, FAM168A, NDUFC1, KANSL1, FAM131C, CLN5, ACSF3, CREBZF, TMEM175, GCNT1, TMEM117, SMIM7, AL118522.1, TFIP11-DT,
RIOK2, THAP8, LRATD2, PGAM5, SLC25A11, SUPT7L, SLC66A2, CCDC159, PIERCE1, ENSG00000232098, COPE, AL392046.1, VEGFB, BMS1P4-AGAP5, CHRD, PRMT1, TSSK3, RPS27, HOOK2, CEP120, ATAD2, PPP1R3C, INPP5F, MIR301B, NXN,
TRIR, MRPL21, RPS8, EIF2B1, AL451042.1, PLA2G6, LTAP1, ENSG00000283635, REPS1, SLC2A4RG, HERPUD1, CIMAP3, ASXL3, LINC01484, UBE2D1, C4orf36, AJUBA, CYFIP2, PHRF1, SEZ6L2, TTC14, ENSG00000255507, ENSG00000256861, AL732314.6, PWP2,
TIMP3, ITGB3BP, POLI, EEF1E1, E2F3, GOSR2, C17orf100, CPQ, TMEM167B, RASAL2, OSGEPL1, GMEB2, CDIPTOSP, CCDC183, ENSG00000261349, CFAP69, ENSG00000236751, ENSG00000272277, ENSG00000271938, ADCY7, MCRIP2, MTDH, TVP23C, ARC, ETNK1,
TMOD3, SRARP, AL138831.2, FAM217A, UACA, ABCB7, MYO1B, ORMDL2, ANAPC5, LOC105369885, PIBF1, USP12, C10orf143, UBE2R2, ENSG00000278013, BBS12, NEU1, ENSG00000181101, AC015917.2, DNAJC16, SPATA1, ESR2, CDCA7L, PKM, IPO9-AS1,
NDUFA10, CDC26, TCOF1, ABHD8, SLC9A1, APRT, MFSD2A, IDUA, ROCK2, AP001453.1, PRPF18, NDUFV1-DT, AL451007.2, ENSG00000271335, NDUFV2-AS1, IPO5, CYP2R1, RLF, DUSP19, ENSG00000181222, OSTC, ENSG00000234233, SRCIN1, MICOS10-DT, SLC38A12,
FIG4, ENSG00000197536, ZBTB12, GCFC2, LOC105377203, CLIC3, AC020659.2, IFT22, TEX264, CLIC4, NNT, RFWD3, LINC01558, AC067930.1, E2F1, ENSG00000267986, LINC01503, PLK3, ARL4A, KLHL42, NOP56, SRP72, SLC25A26, PIERCE2, POGLUT3,
PHF12, SYT17, FAM222B, LOC124900372, STAT2, GKAP1, ENSG00000272721, TTC12-DT, NTAQ1, PCCB, FAM111A-DT, STK10, DNAI7, POLR2D, AC005224.1, FIGNL1, E2F6, ALKBH4, NUP205, TMEM220-AS1, PTCH1, ENSG00000260031, ENSG00000279901, TICRR, RNVU1-28,
UBXN2A, CENPS-CORT, PPP2R3B, PALS2, ZNF550, NUDT5, WDR54, EXT1, CCDC97, JAM3, KATNAL2, HBS1L, ENSG00000180071, ESS2, AP001432.1, SYT7, CEP15, SLC24A1, ACY1, LINC01703, ENSG00000260874, SIRT6, NCAPH, APPL1, ETFDH,
CCDC102B, NFS1, GLT8D2, C6orf141, PWWP2B, LY6S-AS1, LONP2, RN7SL346P, STK24, AC006058.3, OLFM2, HAUS7, AC020656.1, SLC35A2, BCL6B, UBE2D3, AHCYL2, TPST1, PDE2A, UCP2, ENSG00000170919, Z93930.2, EPM2A-DT, MBD2, ENSG00000264187,
LACTB2, ENSG00000265028, MRM3, UBE4A, LOC101927572, CDKN2C, RANBP9, SPACA6, ENSG00000269026, SBDS, SLC25A36, CREB3L4, SRM, CETN3-AS1, ECSIT, ZNF350, SLC25A46, KAT6B, H2BC5, PGLS, ALKAL2, ENSG00000272525, SFMBT1, AC090607.5, AC011815.1,
AC078802.1, FAM220A, AP001160.3, POMZP3, LOC101927468, VWA3B, MAP3K13, ARL3, C1orf198, ENSG00000140650, ZNF775, ZSCAN9, FAM222A-AS1, LOC105372295, SLC22A31, ABCB9, ANKRD20A11P, NUS1, CSPP1, CRNKL1, MYLIP, TRPT1, VILL, ENSG00000237601, SLC39A3,
PSMA5, LINC02028, CAMK2N1, NKX6-2, TMC7, OCLN, ENSG00000182057, AC008494.3, MKRN1, CYRIB, SOCS7, PGM3, GDAP1, SVIL-AS1, ATP9B, RARS2, ENSG00000064489, SYT4, GINS2, SPAST, PPA1, ATP2C1, ZEB2-AS1, FAM221B, VAPB,
POLN, TRIM32, HNRNPL, RUNDC3A, P4HB, DENND6B, STEAP3, SIN3A, ZNF615, PRCD, SLC2A10, ATXN2L, LOC107986277, ASAH2B, KPNA1, ENSG00000253395, CNEP1R1, C10orf95-AS1, NBEA, GHRHR, SAP30-DT, HSP90AB1, MSANTD3, NDUFAF7, ZNF77,
DIABLO, RNF113A, TIRAP-AS1, ENSG00000198948, SCAMP1, EHD4, FXR2, DHX34, JADE2, CNN3, E2F7, RNVU1-3, KLHL17, SOS1, TNFSF12, SENP2, AC064801.1, ARFGAP2, NUP214, POMP, AC233992.3, WDTC1, GNB4, ZNHIT1, MIR4434,
DGCR8, SELENOI, ABHD14A-ACY1, PPARA, AK6, ZC3HAV1L, SLC8A2, TPH2, WDR53, CAPN2, ZNF827, AC120498.9, ARRDC1, WDR45, GUCY1A2, ZNF703, CCDC68, RARA, FBXL14, CARNMT1, TRIP11, PEG3, MCU, MIR762HG, PDPR,
FRMD6, ERCC4, PHF10, TTPAL, CACUL1, HM13, KPNA4, LRRC28, TBCB, FBXO25, IQGAP2, PRIM1, BDH1, NOL3, HSPA14, ENSG00000280571, RPL41, RBMS1, HSD52, ARFGEF1, NOC2L, SEPTIN10, COPS5, NGRN, PNRC2,
H6PD, TMPO-AS1, ERCC6L2, CPE, HELQ, DYNLL1, ENSG00000235944, COX4I1, DGAT2, LINC02236, GLOD4, SNHG19, DDX10, YIPF4, CFL1, ADAP1, AC120024.1, FAM47E-STBD1, SPATA17, SPTBN4, IQSEC3P3, PDE4D, CHPF, AC105137.2, PDLIM5,
FBXO38, AC110285.5, COX10, MOSPD3, STUB1-DT, ICAM5, TMEM79, ADIPOR2, KIAA1143, AL138762.1, GMNC, SAMD8, LMCD1, KIF1B, LOC124900375, CREM, Z98752.4, CLASP2, GTF2B, PARPBP, LYRM7, ENSG00000257252, GNS, LINC01972, MRPL15,
MOB3B, ECI2-DT, FAM228B, ENSG00000275688, CDO1, ENSG00000225880, ENSG00000261514, MRPL3, FAM219B, USP7-AS1, ENSG00000257155, ARMC1, RNA5S11, MAP3K2-DT, RPS21, ATN1, ZNF414, SLC2A8, ANKEF1, BCL2L2, CA13, KRABD2, ZNF488, SH3BGR, CDON,
RPH3A, SMG1P5, NOP14, ENSG00000196605, SLC9A3-OT1, AEN, ENSG00000229666, GATA6-AS1, ENSG00000280987, NR6A1, ADGRB3, SNORD58B, RNU6-189P, ENSG00000224311, HACD3, RAB14, ZNF843, ENSA, CIP2A, SORBS3, SNORA26, ERI1, FDXR, B4GALT6, PUS7,
NECAB3, ENSG00000266575, HIPK1, DEPDC7, C1QBP, LAMTOR2, POC1A, PRKAG1, PNO1, CRTC2, FOXQ1, ZBED8L, CLPP, PTPRG, SNORA78, CDKL3, SLC16A3, MIR5087, GYG1, AURKAIP1, PHKB, AC092675.2, CUL4A, FMR1-AS1, CTNS,
FGFR1, ANKRD52, BCL7B, MIR4530, TMCO4, ENSG00000254854, CASC11, ZNF621, LOC102723305, STK4-DT, TMEM62, BCKDHB, CSHL1, CABIN1, GABPB1, SLC35D2, FOXN2, PMPCA, ENSG00000224505, SLC22A23, MAN1C1, ATP5IF1, ENSG00000277112, LINC00886, ARHGAP44,
ENSG00000279840, ENSG00000267852, AC011731.1, PSMB9, SMARCAD1-DT, MIR548AW, ENSG00000260148, ITFG2, SAXO1, CAMKMT, VAPA, KIF21A, TXN, TBC1D22A, HNRNPR, NEURL4, NDUFV3, CCT6A, PDE4DIPP6, FBXL13, RFK, CDK2AP1, CRLF3, SEC61B, CACYBP,
STMN3, SPATA13, PLSCR3, TOP3A, CENPK, MARCHF8, TTC9B, PRELID1, ZNF19, ITGAV, ENSG00000261886, ENSG00000229186, APMAP, ENSG00000280187, TREX2, AC015912.3, MAGIX, TRIB3, SMS, STX7, RBM25, AL160313.1, ENSG00000227398, AHR, ZFP30,
UBE2Q1, H4C3, TGFBR2, ENSG00000275944, ZNF12, RAD54L, BICD1, ADK, ANKRD50, RPP25, SMYD5, FOXD3, ANKRD44, MYO5C, HMGB1, MGAT4A, SPOPL, NRM, LDB1, ENSG00000260565, ENSG00000250362, SNORA13, PARD6G-AS1, GNG5, ZNF473,
FSAF1, CIMIP2C, RPS4X, ENSG00000223799, MYG1, PPP2R5E, DAGLA, ENSG00000258048, SLC29A2, KLHL9, SPHK2, ELMOD2, CDIN1, TRPC3, TSSC4, ENSG00000279257, KIF26A, ENSG00000228327, NOSIP, ITPKC, THAP7-AS1, FAM162A, KBTBD2, DHRS12, ENSG00000227110,
RN7SL329P, ENSG00000273004, BNIP3, NXPH1, CRYBB2P1, ACTR5, MVD, PIGB, ZPR1, ENSG00000271918, LINC02356, WWC1, ZNF589, H2AX, HEY1, OSGEP, NT5DC1, TRUB2, LRRC8C, USP38, FAM151B, SAT1, TET1, AP001972.4, PFDN2,
ARHGEF3, SEC23A, AC068724.1, AL391262.1, FAAP24, DDX56, ENSG00000215838, CBX1, LRP6, TBC1D8-AS1, GMPPA, CCDC138, PIP5K1C, MTHFD1L, PAXBP1-AS1, TAP2, BTAF1, THNSL1, ENSG00000230695, WDR38, GTF2IP4, RWDD2B, CLK3, UBXN2B, GFOD1,
NSMCE3, COMT, NEU3, SNORA50C, IPO13, CC2D1B, TBC1D32, ENSG00000229582, QDPR, ENSG00000273571, TIMM22, ENO3, COPZ1, ZNF528-AS1, RPS18, AMDHD1, SLC25A16, C19orf48P, LEFTY1, POLD1, LGALS8, PKIG, PPP1R10, CDCA7, AL357078.1,
RNF40, TXNRD1, ZNF480, MEMO1, DCDC1, IMMT, AC106895.1, FAM229B, VPS53, ATF7-NPFF, ENSG00000268400, SRPRB, LENG9, BBS2, TMX2-CTNND1, ALG14, VDAC2, EEIG2, STIM1, EP300-AS1, STYXL1, LRWD1, DUSP7, BCL9, ENSG00000260669,
RNF122, WFDC3, TNRC6A, DHX16, MPHOSPH9, FGFR4, CLDN4, DHTKD1, CBX2, NXT2, TM4SF19-AS1, TGM2, NDUFV1, CXCL16, CFAP298-TCP10L, TFEB, HIF1AN, ENSG00000250519, EIF2S2, SNAP47, L3MBTL1, METTL8, CDS1, ENSG00000272921, CSRNP2,
FKBP1A, SMTN, DENND3-AS1, NPTN, NDUFA8, CPSF4, ZNF232, AC233280.1, SNORD12C, AP4B1, NUFIP1, NCAPG2, GNPDA1, SNORD60, MIR4479, PPP1R35, KIAA1328, SDCBP2-AS1, PLEKHM1, NBPF1, SNF8, RYR2, TRIM65, KAT6A, RNVU1-19,
CCNT2, AOX1, ANKRD36C, AC025262.1, ASPH, DLST, PPCDC, ZNF17, DERL2, PPP2R5A, MRPS22, EXTL3, GFOD2, MARCHF7, ENSG00000255147, AC023509.3, TMEM127, PROCR, CAMK2B, ILK, JAZF1, ETV2, FAM193A, CLNS1A, SNAPC3,
NPHP3, MAN2A2, CEP57L1, ZNF277, AC244453.2, TREX1, ZCCHC9, DPH7, ENSG00000269095, CPD, ENSG00000256950, HSBP1L1, SPRED3, WDR41, FAM20A, THUMPD1, EPCIP-AS1, GDPD1, HRAS, LINC01770, GTF2IP12, TMEM41B, HMBS, LRRC40, SLC35G6,
ENSG00000272894, EAPP, USP4, DCTN1, FEM1C, STT3A, SPINT2, MFF-DT, TRMT61B, ZNF407-AS1, TMEM179, MESD, AC004771.3, SRGAP2, ACAT1, IBA57-DT, PIGG, GTF3C2-AS2, SLC25A33, ZMYM4, MIR4453HG, ZNF706, ENSG00000264443, NF2, ENSG00000273340,
ARID4A, TM7SF3, GOLPH3, TFB2M, SNORD26, CCT2, METTL5, AC005486.1, CLTC, ENSG00000246263, ZNF57, NARS2, XPO1, AC015802.5, ZNF121, FDX2, LOC107984851, NKTR, MAPK6, CDC37L1-DT, RAB24, PRP4K, CLDN6, PKLR, SNX25,
FGFR1OP2, HK2, DLG1-AS1, MOCS1, FANCA, ANAPC15, LINC01549, LRP12, EVA1B, COG4, MICAL1, ZNF268, RNA5SP60, HIP1R, CSNK2A1, BAX, NDUFB2-AS1, AKAP8, TMED4, ENSG00000230834, NKRF, GAS2L3, SYT5, TOMM34, RBM15-AS1,
EMC6, MDC1, MAFB, CDC16, AVL9, DNAJA1, ENSG00000249846, PCSK1, TRPC4AP, SLC36A4, NBPF25P, AL021878.2, CAPZA2, RHOB, GLCE, ENSG00000281126, RPS10, TAF15, DNAJC21, MTA1, ENSG00000260285, PRPF4, MHENCR, LINS1, COQ8A,
ENSG00000272822, KLHL36, LRRC27, DNAJB5-DT, MYZAP, FRG1, SCAF11, CCNDBP1, AC010761.6, NHLRC1, ZNF286A, INTS6-AS1, FAM13C, GLTP, SEC24B, ENSG00000237301, WDR48, EXOC8, NT5C, NDUFA11, DNAJB2, RFC2, PIPOX, NFATC4, RN7SL3,
KEAP1, TSPYL2, TOMM5, BROX, ECHDC1, GALNT10, OLFM3, NOLC1, MIGA2, RN7SL1, ABCB4, RPL18, AP3M1, CCDC174, ANKRD54, RPL11, ENSG00000267395, ENSG00000244513, MTF1, CRTC1, ATG3, PPT1, PRDX5, COQ7, SPAG4,
RNASEH1, ABCA5, PCDH9, PDAP1, ENSG00000258568, NR2F2, WNT2B, PPP6R1, SUPT3H, SPEF1, ENSG00000268061, EFNA4-EFNA3, TRIM17, TMEM106A, G6PD, ACER2, YKT6, SRP68, SHQ1, PTPDC1, ENSG00000254027, TSN, PLPP5, ZFR2, RIF1,
UBE4B, CCDC51, NBPF12, ZNF565, ENSG00000253666, PCYOX1, MFHAS1, FJX1, AC134349.1, ENSG00000260342, NUTM1, HPS5, ADRA1A, ZNF143-AS1, IPO7, ENSG00000227589, ARID2, HINT3, TNFRSF21, CDC27, TPI1, RHPN1, ENSG00000275645, BMP8B, SAFB,
NOL12, GPHRA, R3HDM2, PTP4A2, ENSG00000272438, HNRNPA0, FCHO2, RFFL, RPL38, AC135178.4, PLOD3, TIMP1, SPATA4, SNX13, ATP6V0B, RPS4XP16, LRRC47, ANKRD31, AC092720.1, MTARC1, SLC35E1, HPN, TMEM184A, PTPN13, SLC13A5,
BBS9, ZBTB35, STAT5B, TARDBP, RAD51-AS1, GSK3B-DT, H1-2, STAU1, ABTB3, OMA1, ENSG00000184220, LINC00620, TXNDC5, DHX38, MSL3P1, MMS19, CAMK2D, TSPAN9, RUSC2, PDF, ENSG00000279212, MRPS26, ENSG00000186448, ITK, IL4R,
PIGU, AMPD2, RAD18, CHPT1, CHMP2B, DNAJB11, APOB, ENSG00000274760, GLG1, ENSG00000266929, PIP5KL1, VPS13B-DT, PHB2, FAF1, MRPS31P5, PIM2, KLC4, UTP23, ABHD17B, GPR63, ZNF587, PARL, UBTF, AC093512.1, LMF2,
BIRC5, PEX39, GLDC, FAM149B1, MSH2, ACADS, PRDX4, NAGA, HAUS3, PER1, UBA2, ACP2, KIAA1549, SNRPB2, ENSG00000277502, IL17RC, COA7, RNFT1-DT, TMPOP2, GPN1, EML3, DNAJC9-AS1, PTPRD, UBE2G2, TRAF5,
LOH12CR2, PCSK7, HDLBP, MALSU1, SSTR5-AS1, AC026471.3, DDX31, MSH6, TES, CD276, TK1, LCMT1-AS1, WHAMM, PFKFB3-AS1, PEG10, USO1, CTIF, ABI1, URGCP, LIN52, USP46-DT, CLCN6, RNF169, GREB1, LINC00466,
POLR1G, ENSG00000259003, SUCLG1, ARHGEF18, SLC16A9, SMIM1, DIMT1, TSGA10, BORCS8, RPN1, BEND6, AC116036.2, PCNX4-DT, AC005614.1, CLDND1, COIL, LRIF1, MRTFA, NOMO2, LRP3, COX17, TMBIM1, LINC01775, TYW1, ADPRS,
ENSG00000215221, ENSG00000261884, ITPKA, TGOLN2, WDR37, NFYC, DNAJB5, DNPH1, NDUFB2, SEL1L2, ENSG00000226803, LRRC8B, ENSG00000259374, MAPK13, MIMT1, LOC105370103, WDR4, THAP9, BRI3, ZNF235, KAZN, TAF8, L2HGDH, TYW5, ZNF594-DT,
CASTOR1, HLA-K, TMEM205, MATCAP1, AC008592.2, RNU1-1, POM121L12, DYNC2LI1, ERCC6, CCZ1B, COX5A, AP5M1, RMP64, DTX4, TMEM80, MED28, STIM1-AS1, MAPKBP1, HSPB6, KLRG1, FRMD8, SNHG7, PES1, ENSG00000224093, SCO1,
ENSG00000272086, ENSG00000272172, ENSG00000272162, ENSG00000258790, CD8A, C19orf53, TDG, NDFIP2, KPNB1-DT, ASB1, ENSG00000281501, MUTYH, YY1, IGF1R, IP6K1, ZNF271P, ZNF395, ADD3, METTL21A, LIPT1, NAT10, RPS21-DT, PTPA, PHB1, ENSG00000268186,
NADK, ENSG00000226435, CLUHP3, SHBG, ISG20L2, ENSG00000279259, PARN, TP53TG1, STXBP4, H3-3A, RPUSD4, MCTP2, LIG4, BTG3-AS1, PCLAF, ABHD11, AC093152.1, PDCD6, PSMB5, APTX, HCG18, LINC02684, TC2N, FRAT1, ZNF490,
INTS6, MRPS31, LPAR6, CPAP, MFSD1, HOXC9, HMGCS1, FABP5P3, PGF, INCA1, SAP30, AC005523.1, TRMT1L, ENSG00000260608, PNPO, HCFC2, WASF1, EXD3, CEP131, AC090360.1, SEC61G, KMT5C, ENSG00000270604, NUP107, SECISBP2,
GTF2E1, NUDCD2, CPEB4, NOL11, RNF19A, FASTKD3, TINF2, EIF4EBP2, ENSG00000271784, ENSG00000256594, DDAH2, TMCC3, MIR4716, BMS1P4, DLX6, RANBP6, DNAJC28, LIMA1, LIPH, PSAT1, PUS7L, MAML3, TEAD2, VARS1, PTPRS,
GFOD3P, SAMD5, DDX50, PRR29, PPP4R1, DENND2B, CKAP5, ABHD14B, LOC124904613, PALB2, ENSG00000277524, AIF1L, ENSG00000256073, PHF3, KATNIP, AL160291.1, MIR4522, MLF1, ENSG00000258325, KIN, NAA38, KCTD21, MYOM2, LARGE1, STRADA,
ANP32B, CIT, GPR155, AIDA, NPL, VPS72, ENSG00000283208, PRMT7, ACVR2A, PDHB, SGO2, S1PR2, ITGB8, DHX30, PFKL, ETV6, RAB5IF, ATF7IP2, TEFM, HNRNPUL2-BSCL2, SARNP, FOXO3, MNX1, THADA, GUSB,
ZSWIM1, LANCL1, EDC4, AC005779.2, SLC4A2, FBXO11, LOC101929270, AGL, STAG3, MIR320A, CAAP1, ENSG00000228624, CHCT1, CLCN3, IRF6, KDM6B, LCA5L, LINC01399, RASGRF2, ENSG00000255339, DNAI1, IL10RA, EEF1D, HPF1, RICTOR,
CEP290, ING1, IQCK, SDHD, MGA, ENSG00000259349, RPS11, MIR4521, RRM2B, ERCC3, C14orf93, BTF3L4, AC093752.2, HEXA, RAB3D, RAD21-AS1, PA2G4, ENSG00000250999, SFT2D1, RUNDC3B, INTS10, CFAP206, SERPINA5, RNF31, MKS1,
TRIAP1, SLC40A1, DLGAP4-AS1, EIF2AK1, ART4, FAM20B, ABCG2, MRPL57, RNASEK, IQCH-AS1, PKNOX1, TOPORS, AUNIP, AC126763.1, ENSG00000267376, IP6K2, BUD23, C12orf76, LINC00881, SMPD3, MGME1, FILIP1L, LRRC59, NDC80, ATP6V1G1,
ADGRA3, ENSG00000279423, UBN2, EEF1B2, PTPN23-DT, SMG5, KLF2-DT, HSPA13, ENSG00000167807, ZDHHC2, GOLGA3, ENSG00000273596, CLK2, KRTAP5-14P, CPS1, AC068389.2, MINDY2, ATP6V1G2-DDX39B, CEBPB, H1-10, Metazoa_SRP, FBXO22, UBA52, ATAD3A, NPDC1,
AC008735.2, THBS1, GUSBP2, LINC01143, HERPUD2, LAMP1, LPIN1, NICOL1, PM20D2, FAHD1, PSMB1, MIB1, TMEM131L, PPIF, MPDZ, USP24, TCF7, ORC2, PIK3C3, SNRPD1, LOC100507250, APC2, ENSG00000255835, PTDSS1, NPC1L1,
TYW3, GNL2, EP300, RABGAP1L, DPH5, IFT20, SENP7, CSE1L, AC007881.3, MRPL17, TMEM14A, AP003068.1, FBXL18, JAK2, APEX2, ARIH2, AC074044.1, SUMF2, CEBPA, RNA5SP146, CLYBL, ACTR3, LIMD1, MYO19, EDRF1,
ENSG00000253695, MAT1A, WWTR1-AS1, SSR1, GRM2, ATP5MC2, RUMY1, ALOX12B, MZT2B, PPP2R3C, AK1, MIR375, B4GALT7, RYK, MIR4734, SNORD27, ATP6V1A, DISP2, CDK8, CEBPG, PPP1CB, R3HDM2-DT, RBL2, HABP4, HR,
RALGAPA1, MAP3K3, ENSG00000277830, MAGED1, STAM-DT, CTXN2, TMCC1-DT, CSNK1A1, PTPN18, LGR4, CDCA4, PTPN14, MAPK7, LINC02987, DDX46, ERCC5, TAF4B, PCNA, EPHB4, RAB5A, ARL6IP1, AGA, MAP2K1, RAB3IL1, WASHC4,
NDUFS5, C3orf38, ZDHHC20, SNAPC1, THAP9-AS1, ENSG00000227946, WDR55, C6orf52, MRPL38, HMGB3P22, CHCHD3, MRPS10, AC027644.3, PSMB2, STUB1, USP53, MXD1, TRMT11, SLC23A2, ASPHD1, ABCC4, ATOSB, YPEL5, RCCD1, SLC5A2,
SEMA4B, ALG11, ATG4C, MARCHF4, SOCS3-DT, S100A11, ENSG00000204060, ZNF713, TMEM8B, FZD3, TFDP1, UNC79, SCPEP1, RN7SL394P, AL590787.1, PPFIA3, DBT, ENSG00000228350, DCAKD, TMEM106C, MAPRE2, PSCA, SEMA6A, MRPS28, SLC49A4,
TSLIG1, TRDMT1, ZCCHC4, SLC35A3, AC098614.1, PARVA, CCDC85A, HFM1, ATXN10, DGUOK, HMGA2, TTI1, ZMYM6, AGAP2-AS1, ENSG00000168852, TMEM218, ZFP90, NGEF, GTF2IRD1P1, RDM1P5, ZNF853, BET1L, SDHAF4, GRSF1, AL121761.1,
PARP2, CFAP52, SNAP25-AS1, TOMM7, GOLGA5, AC128687.2, ENSG00000158169, NUBP1, HMG20A, AC099343.2, ABCA3, ATP5ME, NEK4P2, ENSG00000244255, ARFIP2, EIF3E, RABEPK, FGF18, ENSG00000272752, NKX3-2, UVRAG, PRDX1, SRRM2, TRIM8, EIF2B5,
GABRE, UBE2E3, DOHH, MRPL13, TAB2, SAE1, PTGES2-DT, ANTXR2, ENSG00000228485, TPX2, ZNF628, TSPAN17, KRTDAP, FANCD2, ZNF558, SSBP1, HSPA9, KLHL28, LOC105377329, PLGRKT, AL139099.4, AP3B1, MYO18A, SLC8B1, PROZ,
SIKE1, ZNF292, RUVBL1, EIF2D, ABL1, ENSG00000269590, TMF1, FH, RNU7-27P, AIMP2, ATP5PD, PAK4, SPINT1, SAR1B, PEX2, MANBAL, AC100778.3, AC006157.1, IL6R, ZNF670, DUS3L, VAMP4, DDIT4, ATP8A1, ENSG00000145979,
HEATR5A-DT, SKOR1-AS1, C5orf63, ENSG00000250622, ATAT1, ZNF582-DT, DET1, AL133346.1, SRSF9, ORAI1, RIDA, WEE1, FDFT1, DRAM2, EFNA1, TMEM192, ENSG00000257582, POLR2K, MRS2, ENSG00000283590, ENSG00000224616, ENSG00000272933, KITLG, TTC9C, GNB1,
AKAP1, NCBP2AS2, SLC22A4, AC004895.1, PRMT5, UBE2S, CTNNBL1, ENSG00000246877, SLC25A15, ABCC10, ZNF875, CCDC121, COMTD1, PGAP2, RBM42, MIX23, ECI1, FBF1, DNAAF10, PTCD1, STAG3L5P, DHRS13, ENSG00000277922, TRMT10A, PITRM1,
MTOR, RIOK1, ABL2, PCLO, MYH9-DT, XIAP, TM2D1, SLC4A11, CDC20-DT, GPR3, TF, FLCN, CANT1, PC, ENSG00000231160, PRDX2, PCSK9, CKMT2-AS1, ENSG00000279809, AAAS, HSPA2, RBBP8, VPS39, CLINT1, LATS2,
KLHL8, TSEN54, ABCC11, ATL2, SAMD14, SCARB2, SLC25A51, BBOF1, PARG, IST1, RTKN2, WDR26, ENSG00000270299, KIAA1958, DNAJB9, MED22, NRAS, RRAGA, PSMD7-DT, PYCR1, KCNC1, CISH, AC116351.2, PPM1H, AC025442.1,
BTBD1, RPS29, EXD1, SKIL, CCDC88C-DT, FLJ30679, CYGB, AC079305.3, PELO-AS1, PFKFB2, SEC11A, ZNF331, ISCA2, SPOP, TMCO6, HPS1, CEP89, LOC102724023, TENT4B, PASK, NHERF1, SLC41A3, AC005920.1, IBA57, HNRNPH3,
TMED7-TICAM2, SNHG3, CDKN2A, MIR3178, ENSG00000229498, GAR1-DT, PIGA, POT1, TEAD3, CENPU, EMSY, SYT8, ZBBX, PSMD11, FBXW7, PHACTR2, DDX59, PEAK1, STMN1, MRPL45, ZBTB25, AC092117.1, ZBED3-AS1, PIAS2, CCND1,
DHX40, FBXL5, C12orf56, WIPF2, ZFAT, RNASE4, FMC1, ENSG00000273217, MYO6, POLG2, RBM14, ENSG00000259424, LOC100288637, NUP37, UNC119B, HCG9, GPR108, RASSF2, LINC00869, RPS2, MSX1, SGK1, AP5Z1, SLC12A9, CDC40,
CEP135, PURA, NR1H3, ENSG00000258881, PPP2R5C, MACIR, FOXN3-AS1, CAMKK1, AP000781.1, TMTC2, PCNP, TMEM147, TKFC, USP15, FAM219A, NANOS1, WDR35, KCTD14, SMARCA2, ENSG00000267228, CTSA, QARS1, NEDD4L, PSMD5, TXNDC15,
DSCC1, CEP55, SH3RF2, FXN, CLCN5, GDPD3, RNU6-733P, LINC02226, MTMR10, RAD21L1, TNRC18, MEST, OTULIN, AC106874.1, MAN2A1, UBAP2L, CFAP410, CHCHD2, ANAPC11, ENSG00000248101, ITGB1BP1, BMP4, AL139246.5, SUCLA2, PTTG1,
AARSD1, SMAD7, LOC101929609, TPP2, AP3B2, SRP19, UTP15, LIN7A, ENSG00000256646, CLEC16A, KCNAB2, SUGT1P1, DSN1, ENSG00000259164, PPP1R7, MAN1B1, MAIP1, HACL2, LINC01347, SLC25A17, FRS2, RNU5E-1, KPNA2, ZNF767P, ZNF516,
TPM4, IGFBPL1, UVSSA, BABAM1, FKBP15, FNDC3B, GOT2, CFAP298, LCDR, VTRNA1-2, LARP1B, ENSG00000273066, GOLT1A, ENSG00000226419, TNFAIP1, TIPIN, WDR20, LETM1, ZNF326, ENSG00000111780, ENSG00000223797, SLIRP, RAB11FIP5, DUSP22, HDGFL2,
THOC2, AC012511.1, GGA2, ERICH1, ENSG00000237854, GSR, LGMN, NUP160, TMEM191B, SAP130, LTBR, NTPCR, EIF3D, NDUFAF2, FTX, RRN3, FAM53B, SNHG20, RAD21, XBP1, AFMID, HNRNPC, ZSCAN12, PRKD3, ENSG00000260101,
MTFMT, AK9, RSBN1L, GCC2-AS1, ENSG00000231566, ENSG00000256825, HID1, LINC02175, UNC13B, NAB2, ACSL3, PDXDC2P-NPIPB14P, EPS15-AS1, AL645941.1, PDSS1, ACTN4, JADE1, TCEA1, ZMAT5, CCDC88A, NDUFA5, BRD2, HYPK, MIR17HG, ZER1

Factor: MXD3 (MAX dimerization protein 3)
